serotonin secretion by mast cell
Canis lupus familiaris, Gene Ontology annotations

The regulated release of serotonin by a mast cell or group of mast cells.

Identifier: GO:0002552
Parent terms: is a serotonin secretion involved in inflammatory response; is a establishment of localization in cell; is a exocytic process; part of mast cell degranulation
Aspect: biological process
Evidence codes: IEA electronic annotation

Genes annotated directly (1):
- SLC18A2 (solute carrier family 18 member A2): involved in, IEA
